hemochromatosis type 3
Rattus norvegicus, Rat Genome Database disease ontology annotations

A hemochromatosis that has material basis in homozygous or compound heterozygous mutation in the TFR2 gene on chromosome 7q22.

Identifier: DOID:0111030
Synonyms: Hemochromatosis due to defect in transferrin receptor 2; hereditary hemochromatosis type 3; HFE3; TFR2-RELATED CONDITION; TFR2-related hemochromatosis
Parent terms: is a hemochromatosis
Evidence codes: IAGP association of genotype and phenotype; ISO sequence orthology; ISS sequence or structural similarity

Genes annotated directly (1):
- Tfr2 (transferrin receptor 2): IAGP PMID:23582421; ISO from CTD; ISO from OMIM; 2 more
